DG(18:1n9/0:0/18:1n9)
Homo sapiens, Harmonizome dataset HMDB Metabolites of Enzymes

Link: http://www.hmdb.ca/metabolites/HMDB56197
Set type: metabolite
Association: protein-metabolite associations by manual literature curation
Measurement: association by literature curation

Genes (108):
- AGK (acylglycerol kinase)
- AKAP13 (A-kinase anchoring protein 13)
- ARAF (A-Raf proto-oncogene, serine/threonine kinase)
- ARHGAP29 (Rho GTPase activating protein 29)
- ARHGAP45 (Rho GTPase activating protein 45)
- ARHGEF2 (Rho/Rac guanine nucleotide exchange factor 2)
- ARHGEF28 (Rho guanine nucleotide exchange factor 28)
- AWAT1 (acyl-CoA wax alcohol acyltransferase 1)
- AWAT2 (acyl-CoA wax alcohol acyltransferase 2)
- BRAF (B-Raf proto-oncogene, serine/threonine kinase)
- CDC42BPA (CDC42 binding protein kinase alpha)
- CDC42BPB (CDC42 binding protein kinase beta)
- CDC42BPG (CDC42 binding protein kinase gamma)
- CDIPT (CDP-diacylglycerol--inositol 3-phosphatidyltransferase)
- CDS1 (CDP-diacylglycerol synthase 1)
- CDS2 (CDP-diacylglycerol synthase 2)
- CEL (carboxyl ester lipase)
- CHPT1 (choline phosphotransferase 1)
- CIT (citron rho-interacting serine/threonine kinase)
- DAGLA (diacylglycerol lipase alpha)
- DAGLB (diacylglycerol lipase beta)
- DEF8 (differentially expressed in FDCP 8 homolog)
- DGAT1 (diacylglycerol O-acyltransferase 1)
- DGAT2 (diacylglycerol O-acyltransferase 2)
- DGAT2L6 (diacylglycerol O-acyltransferase 2 like 6)
- DGKA (diacylglycerol kinase alpha)
- DGKB (diacylglycerol kinase beta)
- DGKD (diacylglycerol kinase delta)
- DGKE (diacylglycerol kinase epsilon)
- DGKG (diacylglycerol kinase gamma)
- DGKH (diacylglycerol kinase eta)
- DGKI (diacylglycerol kinase iota)
- DGKK (diacylglycerol kinase kappa)
- DGKQ (diacylglycerol kinase theta)
- GAL3ST1 (galactose-3-O-sulfotransferase 1)
- GMIP (GEM interacting protein)
- KSR1 (kinase suppressor of ras 1)
- KSR2 (kinase suppressor of ras 2)
- LIPC (lipase C, hepatic type)
- LIPE (lipase E, hormone sensitive type)
- LIPF (lipase F, gastric type)
- LIPG (lipase G, endothelial type)
- LPL (lipoprotein lipase)
- MOGAT1 (monoacylglycerol O-acyltransferase 1)
- MOGAT2 (monoacylglycerol O-acyltransferase 2)
- MOGAT3 (monoacylglycerol O-acyltransferase 3)
- MYO9B (myosin IXB)
- PCYT1A (phosphate cytidylyltransferase 1A, choline)
- PGS1 (phosphatidylglycerophosphate synthase 1)
- PITPNM1 (phosphatidylinositol transfer protein membrane associated 1)
- PLCB1 (phospholipase C beta 1)
- PLCB2 (phospholipase C beta 2)
- PLCB3 (phospholipase C beta 3)
- PLCB4 (phospholipase C beta 4)
- PLCD1 (phospholipase C delta 1)
- PLCD3 (phospholipase C delta 3)
- PLCD4 (phospholipase C delta 4)
- PLCE1 (phospholipase C epsilon 1)
- PLCG1 (phospholipase C gamma 1)
- PLCG2 (phospholipase C gamma 2)
- PLCH1 (phospholipase C eta 1)
- PLCH2 (phospholipase C eta 2)
- PLCZ1 (phospholipase C zeta 1)
- PLEKHM1 (pleckstrin homology and RUN domain containing M1)
- PLEKHM3 (pleckstrin homology domain containing M3)
- PLPP1 (phospholipid phosphatase 1)
- PLPP2 (phospholipid phosphatase 2)
- PLPP3 (phospholipid phosphatase 3)
- PNLIP (pancreatic lipase)
- PNLIPRP1 (pancreatic lipase related protein 1)
- PNLIPRP2 (pancreatic lipase related protein 2 (gene/pseudogene))
- PNLIPRP3 (pancreatic lipase related protein 3)
- PNPLA2 (patatin like domain 2, triacylglycerol lipase)
- PNPLA3 (patatin like domain 3, 1-acylglycerol-3-phosphate O-acyltransferase)
- PNPLA4 (patatin like domain 4, phospholipase and triacylglycerol lipase)
- PRKCA (protein kinase C alpha)
- PRKCB (protein kinase C beta)
- PRKCD (protein kinase C delta)
- PRKCE (protein kinase C epsilon)
- PRKCG (protein kinase C gamma)
- PRKCH (protein kinase C eta)
- PRKCI (protein kinase C iota)
- PRKCQ (protein kinase C theta)
- PRKCZ (protein kinase C zeta)
- PRKD1 (protein kinase D1)
- PRKD2 (protein kinase D2)
- PRKD3 (protein kinase D3)
- RAF1 (Raf-1 proto-oncogene, serine/threonine kinase)
- RAPGEF2 (Rap guanine nucleotide exchange factor 2)
- RASGRP1 (RAS guanyl releasing protein 1)
- RASGRP2 (RAS guanyl releasing protein 2)
- RASGRP4 (RAS guanyl releasing protein 4)
- RASSF1 (Ras association domain family member 1)
- ROCK1 (Rho associated coiled-coil containing protein kinase 1)
- ROCK2 (Rho associated coiled-coil containing protein kinase 2)
- SGMS1 (sphingomyelin synthase 1)
- SGMS2 (sphingomyelin synthase 2)
- SLC27A1 (solute carrier family 27 member 1)
- STAC3 (SH3 and cysteine rich domain 3)
- TNS2 (tensin 2)
- TRPC3 (transient receptor potential cation channel subfamily C member 3)
- TRPC6 (transient receptor potential cation channel subfamily C member 6)
- TRPC7 (transient receptor potential cation channel subfamily C member 7)
- UNC13A (unc-13 homolog A)
- UNC13B (unc-13 homolog B)
- UNC13C (unc-13 homolog C)
- VAV2 (vav guanine nucleotide exchange factor 2)
- VAV3 (vav guanine nucleotide exchange factor 3)
